regulation of endothelial cell chemotaxis to fibroblast growth factor
Bos taurus, Gene Ontology annotations

Any process that modulates the frequency, rate or extent of endothelial cell chemotaxis to fibroblast growth factor.

Identifier: GO:2000544
Parent terms: is a regulation of cell chemotaxis to fibroblast growth factor; is a regulation of endothelial cell chemotaxis
Regulates: regulates endothelial cell chemotaxis to fibroblast growth factor
Child terms with annotated genes: positive regulation of endothelial cell chemotaxis to fibroblast growth factor (3)
Aspect: biological process
Evidence codes: IEA electronic annotation

Genes annotated directly (3):
- FGF1 (fibroblast growth factor 1): involved in, IEA
- FGF2 (fibroblast growth factor 2): involved in, IEA
- FGF4 (fibroblast growth factor 4): involved in, IEA

Further genes annotated to more specific terms (2):
- FGF16 (fibroblast growth factor 16)
- FGF18 (fibroblast growth factor 18)
